Organism: Mus musculus
Source: miEAA, miRTarBase mature

microRNAs (2):
- mmu-miR-17-5p
- mmu-miR-301b-3p

microRNA set: Polq
